# residual

Organism: Homo sapiens
Source: Harmonizome dataset GeneRIF Biological Term Annotations
Set type: biological term
Association: gene-biological term associations from literature-supported statements describing functions of genes
Measurement: association by literature curation

Genes (219):
CLDN6, ABCC1, CFTR, RASSF1, C1QBP, PRF1, GJA3, GSTT1, ATM, TMPRSS4, RAG2, SMC1A, IKZF1, F2, STC1, KRT8, ACAT1, RHOA, GRIN2A, ADRA2A, PRL, ATP8B1, TIA1, ITGA1, C4A,
MIR25, FOXP3, LCN2, EDA, FECH, GJB2, FGF3, ESX1, FOLH1, RAD50, XPA, PHKA2, LGR5, AOC3, FAS, UBR1, TRDMT1, ALK, BCL2, RUNX2, ERBB2, CSTB, CCND1, AIPL1, SLC25A15,
FGF1, INS, SNCA, FOLR1, SNCB, SERPINE1, APOB, STAT3, CIITA, AICDA, PCNA, ALPL, PRPS1, RPE65, SOX11, PEA15, MMP9, NCAM1, PEX7, SLC26A4, FXN, CD81, MDM2, CFH, NOTCH1,
DBT, IDUA, IL1RN, EIF2A, SUMF1, OLR1, EPO, ETV6, TH, RSPH1, NPM1, NOS3, RND3, VEGFA, KRT19, VTN, CDKN2A, NFKBIA, ABCA3, CCKBR, SLC12A1, PLAU, MYCN, MT2A, IDH2,
HMGA1, GALT, WT1, BAALC, H2AX, MS4A1, SLC22A5, LETMD1, ARSA, PTGS2, BUB1B, HMBS, VCAM1, KRAS, SMN1, CSK, TP53BP1, GSTP1, BRAF, LYZ, CTLA4, JAK3, CCKAR, XAGE1B, RARA,
F5, ITGAM, CYP2C19, LGALS3, STX4, ATP7A, JAK2, C9orf72, TP53, CLLU1, CCN2, PRLR, KMT2A, PROM1, PRKDC, SLC16A2, PRODH, ABCC2, DUSP1, G6PC1, IL17A, DDC, SUCLG1, CTNNB1, ALDH1A1,
IGHMBP2, PF4, TPMT, RAG1, SPINK5, OXCT1, PRAME, ABCB1, LIG4, STIL, ZMPSTE24, JAK1, HIF1A, ADRB2, PML, CD40, XRCC6, RUNX1, FMR1, IDH1, CYP3A4, AKT1, TULP1, HGF, APC,
PHGDH, TNFSF13B, ABCA2, MKI67, ABL1, LGALS7, XRCC5, CLCA4, NDUFS1, SZT2, ACADM, ABCG2, PPARGC1A, TCERG1, IL6, ITGA2, ADAMTS13, PLAUR, BCR, P2RX5, P2RY12, CD40LG, TET2, NRG1, TRIB3,
RNLS, FLT3, GNL3, ASL, CRP, PROS1, CST3, SMARCA2, PTK7, PRSS50, GAA, SMARCA4, BRCA1, TSGA10, GLA, D2HGDH, LPA, FGF23, WFDC2
